Set: KEGG_MEDICUS_REFERENCE_REGULATION_OF_VWF_GPIB_IX_V_INTERACTION_ADAMTS13
Species: Homo sapiens
Database: MSigDB 2026.2.Hs, KEGG MEDICUS pathways
Description: Pathway Definition from KEGG: ADAMTS13 -| VWF -> (GP1BA+GP1BB+GP9+GP5). Regulation of VWF-GPIb-IX-V interaction, ADAMTS13. Pathway ID: N01831. Pathway type: Reference. Pathway class: nt06514 Coagulation cascade.
Exact source: N01831

Members (6):
- GP1BB (glycoprotein Ib platelet subunit beta)
- ADAMTS13 (ADAM metallopeptidase with thrombospondin type 1 motif 13)
- VWF (von Willebrand factor)
- GP1BA (glycoprotein Ib platelet subunit alpha)
- GP5 (glycoprotein V platelet)
- GP9 (glycoprotein IX platelet)
